# ACOT13

Organism: Homo sapiens
Source: Harmonizome dataset Pathway Commons Protein-Protein Interactions
Set type: interacting protein
Association: protein-protein associations from low-throughput or high-throughput protein-protein interaction data
Measurement: association by data aggregation

acyl-CoA thioesterase 13. This gene encodes a member of the thioesterase superfamily. In humans, the protein co-localizes with microtubules and is essential for sustained cell proliferation. The orthologous mouse protein forms a homotetramer and is associated with mitochondria. The mouse protein functions as a medium- and long-chain acyl-CoA thioesterase. Multiple transcript variants encoding different isoforms have been found for this gene.[provided by RefSeq, May 2009] (NCBI Entrez Gene Database, 55856)

Genes (410):
SNRPD3, SSB, IKBKE, AHNAK, NOP58, ARPC3, STON2, XPO1, EIF3F, RPL12, MRPL13, YTHDF2, ANP32B, RALY, CBX3, SEC24C, AIMP2, RAB11B, CORO1C, RBBP4, DIMT1, HNRNPK, EEF1B2, LDHA, RBBP6,
KRT10, RPS26, PRPS2, HDAC1, CLNS1A, MDN1, PRPF4, RPLP2, ACTR3, USP15, SRSF1, PSMB2, PTGES3, YWHAB, ACTBL2, CKAP5, PRMT5, QKI, COMT, EIF2S3, SND1, PSMA6, BROX, CPSF6, PSMG2,
HSPG2, EIF4H, GDI2, NAPG, PA2G4, ERLIN2, MYL4, MYL12B, PSMB1, PGAM5, SEC61B, IPO4, GAR1, CPNE1, STIP1, SNRPB, PPP2CA, NDUFS3, MRPS23, SRP14, NDUFA9, FN1, TPR, RPL24, TKT,
ZW10, PSMD13, PSMB5, RUVBL2, NDUFAF2, PCTP, MDH2, CAPZB, USP39, POLR2C, RAB35, ESYT1, PCNA, DNAJB1, KRT1, GLRX3, RPL29, MRPS28, CCT2, APOBEC3C, SET, RAB5C, PDIA6, VPS28, PSMG1,
ILK, YWHAE, CLIC5, SUPT5H, H2AZ2, RPL35, CLTB, STX4, BAG2, EIF4A1, ST13, STOM, PAFAH1B2, OLA1, RSU1, IGF2R, SMCHD1, KRT2, EMG1, AP2A1, DDX1, CELF2, ATP6V1B2, SRSF3, TARS1,
KPNB1, EFTUD2, SNRPE, MRPS34, RAB7A, PELP1, NECAP2, NDUFV2, RPN1, ITGA5, SSBP1, MSN, HMGB2, VASP, FAU, PSMB3, SBDS, TLN1, LDHB, PSMA5, NARS1, ELAVL1, CCT4, PSMD11, GNAI3,
MCM3, CSNK2B, FLNB, COPE, TK1, PSMC6, IPO5, H2AC1, HNRNPH2, C1QBP, RPL8, ARHGEF1, ANXA2, STXBP3, HMGA1, DDX47, AP2B1, RNH1, HMGB1, PPID, SEC22B, PDLIM5, RTRAF, RPS25, EPS15,
EIF5, CDK2, DAB2, KPNA2, KARS1, PPP1CA, ALYREF, ACACA, GSTO1, ALDOA, SRI, SMAP2, KANK2, RAB10, FARSB, CAP1, ILF3, HSPA1B, RPL7, RPL28, GLUD1, DHX15, EPB41, FDFT1, KLC2,
AP2M1, TUBB6, MAP4, LASP1, U2AF1, FLNA, SAR1A, ATP5F1C, CCT5, DHX30, G6PD, COPB1, NCBP1, RPS7, NAPA, NAA15, RPL13A, PSMA2, NAT10, RPL27A, NACA, MCC, LRRC59, LRBA, AP2A2,
NDUFA2, MCM6, DLD, MAPRE1, MYH10, PDAP1, PFKL, CNN2, SLC25A1, CFL1, ATP5F1A, VPS26A, BAG6, NRF1, RPL5, SEPTIN2, TSFM, YWHAQ, RBM12, VCL, QARS, EEF2, PDCD10, H2BC11, YES1,
RPA2, FUS, ITGA4, SYNCRIP, YWHAZ, UBE2M, EIF3B, TTLL12, RPL14, SUB1, RPL10A, MRPS6, MCM2, TFAM, LGALS1, PGK1, KRT18, ARPC4, RCC2, UBE2N, SF3A3, PI4KA, NPM1, PHB1, KRT5,
RPL15, AFDN, GSTK1, VAPA, TFRC, TRAP1, SIPA1, PRKCB, KIDINS220, MRTO4, YWHAG, YBX1, SPTBN1, TPM3, PRDX6, NDUFA5, IGF2BP3, AARS1, RAB31, IDI1, SNAP23, H2BC12L, SLC3A2, ESYT2, PUF60,
GTPBP4, GALE, PKM, CORO1B, SNRPA, SNU13, NUP214, ITGAV, RPL4, CPSF7, YWHAH, SCRIB, ECPAS, CLIC2, FLOT1, RPS10, SEPTIN9, CNOT1, HSPA5, HNRNPDL, RPS23, PDCD5, EIF3K, RPA1, RPL21,
TTC9C, IMPDH2, MYH9, SEC23B, H1-5, DDX6, NHP2, PPP2R1A, ARF6, RPS15, ABCF1, PRMT1, ACLY, FLOT2, ITGB1, NUCLEOLIN, XRCC5, SF3B1, PHGDH, CAND1, KRT31, RPS24, RPL6, XRCC6, PRDX3,
MPP1, CAPZA1, SRSF9, RPL31, LSM12, EPN1, GMPS, NUP205, HNF4A, FSCN1, HNRNPF, SF1, PAICS, GART, FERMT3, ALDH1B1, RPL36, ACTN4, RPL23A, RTCB, ENO1, BZW2, PICALM, EIF5B, IQGAP1,
PRPF19, FEN1, ANXA1, RCC1, AKR1C1, TGM2, RAP1B, DIAPH1, DDX18, ATP5F1B, RPS16, RAE1, MYL6, PFKP, ARL2, LCP1, RAC1, NUP210, CACYBP, MACF1, ZYX, TUBB4B, UBC, PDHB, CSNK2A1,
POLR1C, UBE2L3, NUP155, BMP2K, SNRNP70, CLTC, VPS35, HADHA, RAP2B, ECI2

Link: http://www.ncbi.nlm.nih.gov/gene/55856
